ZNF367 (zinc finger protein 367)
Homo sapiens, ChEA3 tissue library, pancreas

Content: genes co-expressed with the factor in samples of this tissue

Co-expressed genes (300):
POLR3G, POLE2, MCTP1, SKA3, NEIL3, KIF15, RAD18, SLF1, DNA2, TAF4B, RBL1, RP11-474G23.1, LIN9, BMP6, CORO1C, STIL, BARD1, FANCB, ITGB3BP, KNL1, VCL, EED, MOB1A, CCDC15, PARPBP,
BRIP1, DIMT1, AC093616.4, NEDD1, KIF14, TTC27, MTPN, UXS1, MYBL1, HMGB2, S1PR5, RPA1, TBC1D31, BLM, CEP70, PRIM1, CENPH, PLK4, PLEKHA8P1, MCM6, ANP32E, ANKRD28, STYX, C18orf54, NAP1L1,
RAD54B, NCAPG, GATA2, DCLRE1B, LYAR, EIF2AK1, PTPN12, VEGFC, VRK1, CDCA7L, SKAP2, SEPTIN7, RGS10, KIF20B, DTL, IPO11, NT5M, BUB1, RP11-673C5.1, MRE11, ABCC4, TMPO, CCT6A2P, C17orf67, ARHGAP19,
CCDC138, FIGNL1, KIF18A, POLQ, DHFR, SIAH2, MEMO1, CENPI, COTL1, PRMT3, SAXO6, DSCC1, BUB1B, USP1, C9orf40, HENMT1, DNMT1, PAK2, DCP2, CEP57L1, CKAP2, ERBIN, VEPH1, OXNAD1, NUSAP1,
SHCBP1, DBF4, QKI, NOC3L, MELK, GINS1, TTK, DEPDC1, RUMY1, STRN, P2RX5, RUMY4, DEK, VAMP7, WDHD1, TCFL5, DLGAP5, HOXB7, FANCM, PLAAT1, POLE3, SUSD3, RAP2B, MND1, STK4,
RPAP3, CKAP2L, KIF23, EZH2, UTP14A, ZMYM1, LMNB1, ERCC6L, ORC1, FANCL, ALKBH8, TOPBP1, CENPK, ANLN, TEC, SGO1, YBX1, G2E3, SPDL1, RUMY2, CCNA2, DIAPH3, WDR44, HBQ1, CIP2A,
ZWILCH, FBXO5, SKA2, FAM216A, GMPS, SMC4, H3C10, DDIAS, CKAP5, MCM10, CCDC134, OSBPL11, HASPIN, KIF11, PABIR2, NDC80, ECT2, RAB32, NCAPD3, NCAPG2, ARHGAP11A, CALM3, KNSTRN, ANP32B, TRIP13,
AURKA, CDK1, CDK19, NAP1L4, PDCD10, NFYB, ODF2, KIF2C, SMC2, RP11-686D22.7, MYL12A, NEK2, ANKRD27, NFATC1, PIK3CB, RFLNB, RAB8A, HJURP, CBL, CAPZA1, NDC1, KLRC3, MPP1, ARL13B, IGF2BP3,
NCAPH, ZFP69, EXO1, E2F3, PYGL, PTMA, KIF2A, FAM81A, BRCA2, ATAD2, INTS13, RACGAP1, TXNL4B, DPYD, SLC25A43, PPP1R14A, USP39, CIT, SGO2, ZBTB35, PPAT, CAVIN2, RAP1B, ANXA2R, RP11-641D5.1,
HMMR, KIF4A, MCUR1, CLNS1A, RP11-142C4.4, CENPU, ZNF438, UBL4A, CCDC77, ADORA2B, PCNA, MSH2, CXCR2P1, NOLC1, CENPA, MAP7D3, DSN1, PIP4K2A, PRIM2, SMIM10, PSMC3IP, STEAP1B, CDC25A, RRM2P3, CENPN,
APLF, INPP5A, ETFA, MGME1, RPL36A, OIP5, TENT2, VRK2, CD109, SMS, CDCA7, NEMP1, RAB31, LYPLA1, DAPP1, PRC1, SLBP, FRMD3, RNF182, GPSM2, ZNF296, MICB, TAF1A, SLC25A15, CDCA2,
SASS6, USP10, EAF2, AMD1, HAUS6, GAB3, STK26, NUDCD1, RASA3, C5orf34, NUF2, UTP18, CDC25C, MFAP3L, AKR1E2, BZW2, RAD51, AC243687.1, SRGAP2D, STX6, SLFN14, F13A1, MRPS6, MBNL1, BCL2A1
